# voltage-gated calcium channel activity

Organism: Caenorhabditis elegans
Source: Gene Ontology annotations
Aspect: molecular function
Evidence codes: IBA biological aspect of ancestor; IDA direct assay; IEA electronic annotation

Enables the transmembrane transfer of a calcium ion by a voltage-gated channel. A voltage-gated channel is a channel whose open state is dependent on the voltage across the membrane in which it is embedded.

Genes annotated directly (8):
- unc-36 (Voltage-dependent calcium channel unc-36): enables, IDA PMID:16838374; IBA
- ccb-1 (Guanylate kinase/L-type calcium channel beta subunit domain-containing protein): enables, IEA
- egl-19 (Voltage-dependent L-type calcium channel subunit alpha): enables, IDA PMID:21878625; IEA
- stg-1 (STarGazin (mammalian calcium channel) homolog): enables, IBA
- ccb-2 (SH3 domain-containing protein): enables, IEA
- clhm-1 (Calcium homeostasis modulator protein): enables, IDA PMID:23884934
- tag-180 (VWFA domain-containing protein): enables, IBA
- unc-2 (Voltage-dependent calcium channel type A subunit alpha-1): enables, IEA

Identifier: GO:0005245
Synonyms: depolarization-activated voltage gated calcium channel activity; depolarization-activated voltage-gated calcium channel; depolarization-activated voltage-gated calcium channel activity; voltage gated calcium channel activity; voltage-dependent calcium channel activity; voltage-gated calcium ion channel activity
Parent terms: is a calcium channel activity; is a voltage-gated monoatomic cation channel activity
Child terms with annotated genes: high voltage-gated calcium channel activity (4)
